# peptidase inhibitor activity

Organism: Homo sapiens
Source: miEAA, miRPathDB GO Molecular function mature

microRNAs (1):
hsa-miR-335-5p
